Boceprevir
Homo sapiens, DSigDB

Evidence: Therapeutic Target Database

Inhibitor (5):
CTSS, CTSK, CTSL, CMA1, CTSF
